# Spiperone

Organism: Homo sapiens
Source: Enrichr library MAGMA Drugs and Diseases
Set type: genes mapped to variants associated with a trait
Resource: https://github.com/nybell/drugsets/tree/main/DATA/GENESETS

Genes (20):
- ADRA1A (adrenoceptor alpha 1A)
- ADRA1B (adrenoceptor alpha 1B)
- ADRA1D (adrenoceptor alpha 1D)
- AR (androgen receptor)
- CYP2C19 (cytochrome P450 family 2 subfamily C member 19)
- CYP2D6 (cytochrome P450 family 2 subfamily D member 6 (gene/pseudogene))
- DRD1 (dopamine receptor D1)
- DRD2 (dopamine receptor D2)
- DRD3 (dopamine receptor D3)
- DRD4 (dopamine receptor D4)
- DRD5 (dopamine receptor D5)
- HIF1A (hypoxia inducible factor 1 subunit alpha)
- HTR1A (5-hydroxytryptamine receptor 1A)
- HTR1D (5-hydroxytryptamine receptor 1D)
- HTR2A (5-hydroxytryptamine receptor 2A)
- HTR2B (5-hydroxytryptamine receptor 2B)
- HTR2C (5-hydroxytryptamine receptor 2C)
- HTR6 (5-hydroxytryptamine receptor 6)
- HTR7 (5-hydroxytryptamine receptor 7)
- NFE2L2 (NFE2 like bZIP transcription factor 2)
